Organism: Mus musculus (genes given as human orthologs)
Source: Harmonizome dataset WikiPathways Pathways 2014
Set type: pathway

Genes (15):
FDPS, NSDHL, HMGCS1, FDFT1, MVK, DHCR7, HMGCR, MVD, LSS, CYP51A1, IDI1, MSMO1, SQLE, PMVK, SC5D

Gene list: Cholesterol Biosynthesis(Mus musculus)
Link: http://www.wikipathways.org/instance/WP103_r71741
